# optic neuritis

Organism: Danio rerio
Source: Alliance of Genome Resources disease annotations
Evidence codes: IEA electronic annotation

An optic nerve disease that results in inflammation located in optic nerve which may cause a complete or partial loss of vision.

Associated genes (14):
- sod2 (superoxide dismutase 2, mitochondrial): implicated via orthology, IEA based on SOD2 (Hsa)
- aqp4 (aquaporin 4): implicated via orthology, IEA based on AQP4 (Hsa)
- mhc2dgb (major histocompatibility complex class II DGB gene): implicated via orthology, IEA based on HLA-DRB1 (Hsa); IEA based on HLA-DQB1 (Hsa)
- ccr2 (C-C motif chemokine receptor 2): marker via orthology, IEA based on CCR5 (Hsa)
- mhc2dcb (major histocompatibility complex class II DCB gene): implicated via orthology, IEA based on HLA-DRB1 (Hsa); IEA based on HLA-DQB1 (Hsa)
- ccr11.1 (chemokine (C-C motif) receptor 11.1): marker via orthology, IEA based on CCR5 (Hsa)
- cat (catalase): implicated via orthology, IEA based on CAT (Hsa)
- gstt1a (glutathione S-transferase theta 1a): implicated via orthology, IEA based on GSTT1 (Hsa)
- mhc2dab (major histocompatibility complex class II DAB gene): implicated via orthology, IEA based on HLA-DQB1 (Hsa); IEA based on HLA-DRB1 (Hsa)
- gstm.2 (glutathione S-transferase mu tandem duplicate 2): implicated via orthology, IEA based on GSTM1 (Hsa)
- mhc2dbb (major histocompatibility complex class II DBB gene): implicated via orthology, IEA based on HLA-DQB1 (Hsa); IEA based on HLA-DRB1 (Hsa)
- mhc2d8.45b1 (major histocompatibility complex class II d8.45b1): implicated via orthology, IEA based on HLA-DQB1 (Hsa); IEA based on HLA-DRB1 (Hsa)
- gstm.1 (glutathione S-transferase mu, tandem duplicate 1): implicated via orthology, IEA based on GSTM1 (Hsa)
- gstt1b (glutathione S-transferase theta 1b): implicated via orthology, IEA based on GSTT1 (Hsa)

Further genes annotated to more specific terms (29):
ccl38.1, ccl38.6, cd59a, chia.1, chia.2, chia.3, chia.4, chia.5, clu, epoa, epob, fgf2, flt1, hif1aa, hif1ab, il21, il6, kdr, ly97.2, ly97.3, mmp9, nefla, neflb, ntd5, s100b,
serpinf1, si:ch211-226m16.2, vegfaa, vegfab

Identifier: DOID:1210
Synonyms: anterior optic neuritis; neuropapillitis; posterior optic neuritis
Parent terms: is a optic nerve disease
Child terms with annotated genes: retinal edema (15); neuromyelitis optica (21)
